Organism: Arabidopsis thaliana
Source: Gene Ontology annotations
Aspect: biological process
Evidence codes: IDA direct assay

Genes annotated directly (1):
- AT5G28750 (Bacterial sec-independent translocation protein mttA/Hcf106): acts upstream of or within, IDA PMID:33279512

GO term: protein transport within lipid bilayer
The directed movement of a protein from one location to another within a lipid bilayer.
Identifier: GO:0032594
Synonyms: protein translocation within membrane
Parent terms: is a intracellular protein transport; is a membrane organization
